Relations of Homo sapiens ZDHHC17 in MSigDB transcription factor motif sets, through Pathway Commons

ZDHHC17 has its expression controlled by E2F1; TFDP1.